thyroxine 5'-deiodinase activity
Homo sapiens, Gene Ontology annotations

Catalysis of the reaction: 3,3',5-triiodo-L-thyronine + iodide + acceptor + H+ = L-thyroxine + acceptor-H2.

Identifier: GO:0004800
Synonyms: outer ring-deiodinating pathway; thyroxine 5' deiodinase activity
Parent terms: is a oxidoreductase activity, acting on X-H and Y-H to form an X-Y bond
Aspect: molecular function
Evidence codes: EXP inferred from experiment; IBA biological aspect of ancestor; IDA direct assay; IEA electronic annotation; NAS non-traceable author statement; TAS traceable author statement

Genes annotated directly (3):
- DIO2 (iodothyronine deiodinase 2): enables, IDA PMID:10403186; IDA PMID:11108274; IDA PMID:12586771; EXP PMID:18821722; 4 more
- DIO1 (iodothyronine deiodinase 1): enables, IDA PMID:12586771; TAS PMID:1400883; EXP PMID:18821722; IDA PMID:32718224; 2 more
- DIO3 (iodothyronine deiodinase 3): enables, NAS PMID:7593630; IEA; IBA
